# ZNF684 (zinc finger protein 684)

Organism: Homo sapiens
Source: ChEA3, ARCHS4 co-expression library
Content: the 300 genes whose expression follows the factor's most closely across public RNA-seq samples

Co-expressed genes (300):
TCF23, OR7D2, RHBG, ZNF713, TSLIG3C, CA5A, LHFPL5, METTL2B, HCAR1, U2AF2, AMD1P4, FAM221A, F2RL3, IZUMO2, NPFFR1, ATXN7L3, SLC26A8, AP4S1, TMEM266, ZBTB8B, ZNF774, ZNF793, UPF1, TRIM73, GANAB,
ZNF785, NFE2L1, ARF3, MINK1, PKD1L2, TMEM105, MTFMT, TAOK2, NACC1, BLTP2, ZNF716, ASPA, CATSPERG, KIF6, NOP9, GNB1, MORN3, KIR3DX1, TLCD2, PRRC2A, KDM5C, ZNF99, ZNF665, MOGAT3, BAG6,
CDC42BPB, SLC36A2, POLN, ATP8B3, LDHBP1, TRAF7, MRPS17P1, ZNF674, ATP1A4, CEACAM22P, ADGRD2, IGHD1-1, IGHD1-14, IGHD1-20, IGHD1-26, IGHD1-7, IGHD1OR15-1A, IGHD1OR15-1B, IGHD2-21, IGHD4-11, IGHD4-17, IGHD4-23, IGHD4-4, IGHD4OR15-4A, IGHD4OR15-4B,
IGHD5-12, IGHD5-18, IGHD5-24, IGHD5-5, IGHD5OR15-5A, IGHD5OR15-5B, IGHD6-13, IGHD6-19, IGHD6-25, IGHD6-6, IGHD7-27, IGHVIII-22-2, TRBD1, TRDD1, TRDD2, TRDD3, NMTRS-TGA3-1, PBX2, TRIM60P10Y, CYP3A43, ELOCP4, NUGGC, IGHD3OR15-3A, IGHD3OR15-3B, PCDHB1,
TSPY21P, ELOCP13, RAD23B, RPS6P20, KRTAP5-14P, FAM168B, INPPL1, OLA1P3, YWHAEP2, TSPY16P, SH2D3A, BCAS4, PPP5D1P, MTND3P3, PDZD7, ZNF843, C5AR2, AKT1, HDLBP, IGHD2OR15-2A, IGHD2OR15-2B, HDGF, ZNF382, ZNF556, PRPF19,
USP5, ELOCP9, TMEM213, MOGS, ZBTB3, EEF2, CDY8P, EIF4G1, GTF2IP7, CIC, CYP27C1, ASB18, CENPB, PSPN, PPP1R9B, MTND4P30, STPG1, ZNF490, LRRC57, KCTD19, APH1A, ISY1-RAB43, USHBP1, P2RX5-TAX1BP3, NELFB,
GTF3C1, MGAT4B, CNR2, FBXO48, ZNF850, TMEM116, SZRD1, HNRNPUL1, SPATA6L, SBF1, MTND3P20, HNRNPL, ZNF969P, ZNF891, PRKCSH, TMEM68, COX6B2, LRRC36, SH3BP5L, TSPAN10, GTF2IRD2, PRR19, PCBD2, TMPRSS11BNL, ACTG1P9,
INTS1, SREBF2, MYH9, SLFN12L, CATIP, RBM22P2, DNAJC5, FAM120A, WNT9B, NMNAT1, FAAP24, UBTF, PCDHGA8, ANKRD52, CCDC38, CFAP74, FER1L5, GLB1L3, MRLN, PDE4C, PTGES3L, LRRC59, DMC1, LSM14B, ZNF320,
SMG5, NUCB1, CABP4, PDCD6IPP2, ZNF383, PTGR2, GPR82, GABPB2, PTPA, NEURL4, MCF2L2, SNRNP70, ACOXL, ZBTB8A, GALR1, HYKK, HINFP, IGKV2D-36, DAND5, CHMP4B, CRYBB2P1, MKRN9P, ZNF829, OPRD1, YKT6,
RAB35, SCLY, CRPPA, FOXL2NB, MPV17L, FLII, IDO2, GCN1, TAF8, GEMIN6, BCL2L15, HNRNPUL2-BSCL2, TRIM28, PLA2G4C, MYCBPAP, RGPD5, SLC25A45, ABL1, ATN1, LASP1, NOS2P3, SLC52A1, SCAF1, ZNF664, GLYR1,
ERF, ARHGAP35, TRAPPC2, SEC61A1, RDH13, ELOCP10, ELOCP34, OTUD6A, GUSBP2, FAM227A, CARM1, AP1S3, ZNF101, SRRM2, CNOT12, TMC2, TERB1, PXMP4, HNRNPUL2, SEPTIN9, MLLT1, FBXL19, XPNPEP3, MFN2, STMND1,
STRC, ACIN1, NR1I3, AP2B1, CCDC122, IAH1, WDR1, TMEM192, RPL21P135, PRR12, ZNF568, BNIP3P28, RNF222, EXD1, UQCRHL, DVL1, SMIM31, SCRIB, CA5B, FAM153CP, DHODH, PLXNB2, MAZ, PKM, ZNF385C
